microRNA set: microtubule cytoskeleton organization involved in mitosis
Species: Mus musculus
Database: miEAA, miRPathDB GO Biological process mature

microRNAs (3):
- mmu-miR-16-5p
- mmu-miR-1932
- mmu-miR-450a-5p
